# Granuloma Annulare

Organism: Homo sapiens
Source: Harmonizome dataset DisGeNET Gene-Disease Associations
Set type: disease
Association: gene-disease associations curated from genetic association studies
Measurement: genetic association by data aggregation from genome-wide association and other genetic association studies

Genes (12):
STAT1, CD163, TNF, SOAT1, STAT3, IL1B, BRAF, CXCR3, GLI1, CD68, TNC, MMP12

Link: https://www.disgenet.org/browser/0/1/0/C0085074
